# neuropeptide Y receptor binding

Organism: Mus musculus
Source: Gene Ontology annotations
Aspect: molecular function
Evidence codes: IBA biological aspect of ancestor; IEA electronic annotation; ISO sequence orthology

Binding to a neuropeptide Y receptor.

Genes annotated directly (3):
- Npy (neuropeptide Y): enables, IBA; ISO; IEA
- Ppy (pancreatic polypeptide): enables, IBA
- Pyy (peptide YY): enables, IBA

Identifier: GO:0031841
Synonyms: NPY receptor binding
Parent terms: is a neuropeptide receptor binding
